opisthotonus
Mus musculus, Mouse Genome Informatics, Mammalian Phenotype annotations of single-gene genotypes

a form of tetanic spasm in which the head, neck and spine are bent backward and the body is bowed forward

Identifier: MP:0002880
Synonyms: opisthotonos
Parent terms: is a muscle spasm; is a abnormal involuntary movement

Genes whose perturbation gives this phenotype (9):
- d-58H: d-58H/d-58H
- Hgs (HGF-regulated tyrosine kinase substrate): Hgs<tn>/Hgs<tn> PMID:6024256
- Itpr1 (inositol 1,4,5-trisphosphate receptor 1): Itpr1<opt>/Itpr1<opt>
- Kcnq1 (potassium voltage-gated channel, subfamily Q, member 1): Kcnq1<m1Anu>/? PMID:22219655
- Lama2 (laminin, alpha 2): Lama2<dy-2J>/Lama2<dy-2J> PMID:5434356
- Myo5a (myosin VA): Myo5a<d-l20J>/Myo5a<d-l20J> PMID:3141922; Myo5a<d-nBtlr>/Myo5a<d-nBtlr>; Myo5a<d-n2Btlr>/Myo5a<d-n2Btlr>; 17 more
- nur15: nur15/nur15 PMID:12955145
- nur16: nur16/nur16 PMID:12955145
- skimp: skimp/skimp PMID:12152619
